Organism: Drosophila melanogaster
Source: Alliance of Genome Resources disease annotations
Evidence codes: IEA electronic annotation

Associated genes (8):
- Mgstl (Microsomal glutathione S-transferase-like): marker via orthology, IEA based on Ptges (Rno)
- Hr96 (Hormone receptor-like in 96): implicated via orthology, IEA based on VDR (Hsa)
- pyd (polychaetoid): marker via orthology, IEA based on Tjp1 (Rno)
- Egfr (Epidermal growth factor receptor): marker via orthology, IEA based on Egfr (Rno)
- dpp (decapentaplegic): marker via orthology, IEA based on Bmp4 (Rno)
- Prosbeta1 (Proteasome beta1 subunit): marker via orthology, IEA based on Psmb9 (Rno)
- CG33177 (uncharacterized protein): marker via orthology, IEA based on Ptges (Rno)
- CG33178 (uncharacterized protein): marker via orthology, IEA based on Ptges (Rno)

Disease: peptic esophagitis
INFLAMMATION of the ESOPHAGUS that is caused by the reflux of GASTRIC JUICE with contents of the STOMACH and DUODENUM.
Identifier: DOID:13976
Synonyms: Peptic Esophagitides; peptic reflux disease; Reflux Esophagitides; Reflux Esophagitis; reflux oesophagitis
Parent terms: is a esophagitis; is a peptic ulcer disease
